464 min post first-cleavage Ce
Caenorhabditis elegans, WormBase development annotations

The time period encompassing the 464th minute post first cleavage at 20 Centigrade with respect to Sulston's lineage tree.

Identifier: WBls:0000575
Parent terms: is a occurrent; is a C. elegans life stage occurring during 2-fold embryo; part of 2-fold embryo Ce

Genes expressed at this stage: WBPaper00040986 (56):
cnd-1, unc-130, mnm-2, nhr-171, dhhc-10, nhr-49, elt-1, fkh-4, swsn-7, ceh-6, ges-1, nfyb-1, nhr-23, attf-4, nhr-25, gadr-1, rbm-26, ceh-16, saeg-2, ttx-3, dsl-1, moe-3, pgp-3, pha-4, ceh-21,
cep-1, C25D7.10, nhr-68, pal-1, lsy-27, R144.3, ama-1, F21D5.9, ceh-41, elt-6, lin-39, myrf-2, C50F7.5, tbx-8, zip-8, egl-27, mab-5, alr-1, rad-54.L2, ceh-43, sdz-28, egl-5, nhr-69, sup-37, tps-2,
madf-10, cdc-5L, eor-1, die-1, glp-1, lin-26
